oral submucous fibrosis
Caenorhabditis elegans, Alliance of Genome Resources disease annotations

A mouth disease that is characterized by juxta-epithelial inflammatory reaction and progressive fibrosis of the submucosal tissues.

Identifier: DOID:5773
Synonyms: Oral cavity Submucous Fibrosis; oral submucosal fibrosis; oral submucosal fibrosis, including of tongue; Oral Submucous Fibroses
Parent terms: is a mouth disease
Evidence codes: IEA electronic annotation

Associated genes (17):
- cyp-13A1 (Putative cytochrome P450 CYP13A1): marker via orthology, IEA based on CYP3A5 (Hsa)
- cyp-13A10 (Putative cytochrome P450 CYP13A10): marker via orthology, IEA based on CYP3A5 (Hsa)
- cyp-13A11 (Cytochrome P450): marker via orthology, IEA based on CYP3A5 (Hsa)
- cyp-13A12 (Cytochrome P450): marker via orthology, IEA based on CYP3A5 (Hsa)
- cyp-13A2 (Putative cytochrome P450 CYP13A2): marker via orthology, IEA based on CYP3A5 (Hsa)
- cyp-13A3 (Putative cytochrome P450 CYP13A3): marker via orthology, IEA based on CYP3A5 (Hsa)
- cyp-13A4 (Putative cytochrome P450 CYP13A4): marker via orthology, IEA based on CYP3A5 (Hsa)
- cyp-13A5 (Putative cytochrome P450 CYP13A5): marker via orthology, IEA based on CYP3A5 (Hsa)
- cyp-13A6 (Putative cytochrome P450 CYP13A6): marker via orthology, IEA based on CYP3A5 (Hsa)
- cyp-13A7 (Putative cytochrome P450 CYP13A7): marker via orthology, IEA based on CYP3A5 (Hsa)
- cyp-13A8 (Putative cytochrome P450 CYP13A8): marker via orthology, IEA based on CYP3A5 (Hsa)
- cyp-13B1 (Putative cytochrome P450 cyp-13B1): marker via orthology, IEA based on CYP3A5 (Hsa)
- cyp-13B2 (Cytochrome P450): marker via orthology, IEA based on CYP3A5 (Hsa)
- cyp-25A3 (Cytochrome P450): marker via orthology, IEA based on CYP3A5 (Hsa)
- cyp-25A4 (Cytochrome P450): marker via orthology, IEA based on CYP3A5 (Hsa)
- gst-10 (Glutathione S-transferase P 10;glutathione transferase): implicated via orthology, IEA based on GSTM1 (Hsa)
- gst-23 (Glutathione S-transferase): implicated via orthology, IEA based on GSTM1 (Hsa)
